SLC19A1 (Homo sapiens): relations recorded in curated interaction databases

SLC19A1 interacts with AFDN (BioGRID) [PMID 34079125]; ANKFY1 (BioGRID) [PMID 34079125]; APOB (BioGRID) [PMID 33961781]; ARF6 (BioGRID) [PMID 34079125]; ARL4C (BioGRID) [PMID 35844135]; ATG9A (BioGRID) [PMID 33961781]; ATP2A3 (BioGRID) [PMID 33961781]; ATP2B3 (BioGRID) [PMID 33961781]; B3GAT1 (BioGRID) [PMID 34079125]; C11orf52 (BioGRID) [PMID 34079125]; CANX (BioGRID) [PMID 35271311]; CAV1 (BioGRID) [PMID 33961781, 34079125]; CD164L2 (IntAct/BioGRID) [PMID 26186194, 28514442, 33961781]; CDC42 (BioGRID) [PMID 31871319]; CFTR (IntAct) [PMID 36012204]; DIRAS3 (BioGRID) [PMID 34079125]; DNAJC5 (BioGRID) [PMID 33957083]; EPB41L4A (BioGRID) [PMID 34079125]; ERGIC1 (BioGRID) [PMID 34079125]; FLOT1 (BioGRID) [PMID 34079125]; GJA1 (BioGRID) [PMID 34079125]; GJD3 (BioGRID) [PMID 34079125]; HCST (BioGRID) [PMID 33961781]; HNRNPL (BioGRID) [PMID 28611215]; HRAS (IntAct/BioGRID) [PMID 30194290].
SLC19A1 interacts with KCNJ2 (IntAct) [PMID 32541000]; KCNK3 (IntAct) [PMID 36012204]; KRAS (IntAct/BioGRID) [PMID 30194290, 30639242, 34079125]; KRT26 (IntAct/BioGRID) [PMID 32296183]; LAMP1 (IntAct/BioGRID) [PMID 29568061, 34079125]; LAMP2 (BioGRID) [PMID 34079125]; LAMP3 (BioGRID) [PMID 34079125]; LAMTOR1 (BioGRID) [PMID 34079125]; LMAN1 (BioGRID) [PMID 34079125]; LMBR1L (BioGRID) [PMID 31073040]; LYN (BioGRID) [PMID 34079125]; MARCKS (BioGRID) [PMID 34079125]; NHLRC3 (BioGRID) [PMID 33961781]; NRAS (IntAct/BioGRID) [PMID 30194290, 30639242]; NTRK1 (IntAct/BioGRID) [PMID 35384245]; OCLN (BioGRID) [PMID 34079125]; PLEKHA4 (BioGRID) [PMID 31091453]; RAB2A (BioGRID) [PMID 34079125]; RAB35 (BioGRID) [PMID 34079125]; RAB4A (BioGRID) [PMID 34079125]; RAB5A (BioGRID) [PMID 34079125]; RAB5C (BioGRID) [PMID 34079125]; RAB9A (BioGRID) [PMID 34079125]; RAC1 (BioGRID) [PMID 31871319]; RAC2 (BioGRID) [PMID 31871319].
SLC19A1 interacts with RAC3 (BioGRID) [PMID 31871319]; RHOA (BioGRID) [PMID 31871319]; RHOB (BioGRID) [PMID 31871319, 34079125]; RHOC (BioGRID) [PMID 31871319]; RHOD (BioGRID) [PMID 31871319]; RHOF (BioGRID) [PMID 31871319]; RHOG (BioGRID) [PMID 31871319]; RHOH (BioGRID) [PMID 31871319]; RHOJ (BioGRID) [PMID 31871319]; RHOQ (BioGRID) [PMID 31871319]; RHOU (BioGRID) [PMID 31871319]; RND1 (BioGRID) [PMID 31871319]; RYK (IntAct/BioGRID) [PMID 35384245]; STX4 (BioGRID) [PMID 34079125]; STX6 (BioGRID) [PMID 34079125]; STX7 (BioGRID) [PMID 34079125]; TMEM17 (IntAct/BioGRID) [PMID 26638075]; TMEM216 (IntAct/BioGRID) [PMID 26638075]; TMPRSS11B (BioGRID) [PMID 34709727]; TNFRSF10C (BioGRID) [PMID 33961781]; TRIM67 (BioGRID) [PMID 36215168]; VAMP3 (BioGRID) [PMID 35271311]; ZFPL1 (BioGRID) [PMID 34079125].